Organism: Homo sapiens
Source: Enrichr library Virus-Host PPI P-HIPSTer 2020
Set type: human proteins that interact, or are predicted to interact, with a virus or viral protein
Resource: http://phipster.org/

Genes (11):
YWHAE, YWHAB, ATM, YWHAG, YWHAQ, GRB2, SFN, SRC, BRCA1, YWHAH, YWHAZ

Gene list: Human TMEV-like cardiovirus protein 3C
